# TTLL9

Organism: Homo sapiens
Source: miEAA, NPInter mature

microRNAs (7):
- hsa-miR-15a-3p
- hsa-miR-15b-3p
- hsa-miR-16-1-3p
- hsa-miR-195-3p
- hsa-miR-424-3p
- hsa-miR-497-3p
- hsa-miR-503-5p
